# sex cord-stromal neoplasm

Organism: Homo sapiens
Source: Harmonizome dataset DISEASES Text-mining Gene-Disease Association Evidence Scores
Set type: disease
Association: gene-disease associations from automated text-mining of biomedical literature
Measurement: association by text-mining

Genes (86):
NR5A2, CALB2, INHA, HSD3B1, AFP, DICER1, NR5A1, MLANA, PTHLH, ESR1, TTF1, POMC, SYP, PIWIL4, ENO2, WT1, PTH, HSD17B6, CD99, PRKAR1A, SRY, GNRH1, INSL3, LHCGR, KRT8,
HOXA4, PROK1, AR, GPER1, KITLG, ATP5PO, CYP21A2, KRT7, ALPG, ALPP, ALPL, HSD17B1P1, PGR, MXI1, FOXL2, TP53, TSPY1, CHGA, CALD1, KRT5, MAGEA4, F10, NCAM1, TSPY10, TSPY3,
LTB4R, UBA52, GNAS, POU5F1, LDHC, CTNNB1, STAR, ACTN4, ADCY2, SHBG, SULT2A1, GHSR, SULT2B1, OSM, CD34, AMH, CYP19A1, PRL, FSHR, PAX8, AMACR, SMUG1, IFNA21, SOX9, LPL,
CDX2, SLC17A5, IFNA17, LGALS7, NKX2-1, FOXO1, CA9, GATA4, CSH1, CSH2, KIT
